Organism: Mus musculus
Source: Gene Ontology annotations
Aspect: biological process
Evidence codes: IDA direct assay; IMP mutant phenotype; ISO sequence orthology

Genes annotated directly (6):
- Atp4a (ATPase, H+/K+ exchanging, gastric, alpha polypeptide): acts upstream of or within, IDA PMID:7762614
- Slc36a2: involved in, ISO
- Atp4b (ATPase, H+/K+ exchanging, beta polypeptide): acts upstream of or within, ISO PMID:7762614
- Il13 (interleukin 13): involved in, ISO
- Tcirg1 (T cell, immune regulator 1, ATPase, H+ transporting, lysosomal V0 protein A3): acts upstream of or within, IMP PMID:21305608
- Il4 (interleukin 4): involved in, ISO

Further genes annotated to more specific terms (11):
Alox5 Atp7a Coa8 Dmxl2 Myo5a Nr3c2 Phb2 Sco1 Slc9a6 Sphk2 Taco1

GO term: regulation of proton transport
Any process that modulates the frequency, rate or extent of proton transport into, out of or within a cell, or between cells, by means of some agent such as a transporter or pore.
Identifier: GO:0010155
Parent terms: is a regulation of monoatomic cation transmembrane transport
Regulates: regulates proton transmembrane transport
Child terms with annotated genes: regulation of synaptic vesicle lumen acidification (2); regulation of potassium:proton exchanging ATPase activity (1); regulation of cytochrome-c oxidase activity (8)
